cranial ganglion
Homo sapiens, Harmonizome dataset TISSUES Experimental Tissue Protein Expression Evidence Scores

Set type: tissue
Association: protein-tissue associations by integrating evidence from experimental studies
Measurement: association by data aggregation

Genes (23):
- MGP (matrix Gla protein)
- RPLP1 (ribosomal protein lateral stalk subunit P1)
- NUP210L (nucleoporin 210 like)
- RPL41 (ribosomal protein L41)
- RPS11 (ribosomal protein S11)
- RPS15 (ribosomal protein S15)
- RPS18 (ribosomal protein S18)
- VIM (vimentin)
- TMSB4XP8 (TMSB4X pseudogene 8)
- PMP22 (peripheral myelin protein 22)
- RPL27A (ribosomal protein L27a)
- RPL32 (ribosomal protein L32)
- RPL34 (ribosomal protein L34)
- RPL37A (ribosomal protein L37a)
- RPS23 (ribosomal protein S23)
- RPS29 (ribosomal protein S29)
- TMSB4X (thymosin beta 4 X-linked)
- S100A10 (S100 calcium binding protein A10)
- B2M (beta-2-microglobulin)
- APOD (apolipoprotein D)
- TMSB10 (thymosin beta 10)
- UBC (ubiquitin C)
- TPT1 (tumor protein, translationally-controlled 1)
